# wybutosine biosynthetic process

Organism: Xenopus tropicalis
Source: Gene Ontology annotations
Aspect: biological process
Evidence codes: IBA biological aspect of ancestor

The chemical reactions and pathways resulting in the formation of wybutosine, 3H-imidazo[1,2-alpha]purine-7-butanoic acid, 4,9-dihydro- alpha-[(methoxycarbonyl)amino]- 4,6-dimethyl-9-oxo- 3-beta-D-ribofuranosyl methyl ester, a modified nucleoside found in some tRNA molecules.

Genes annotated directly: involved in, IBA (4):
- lcmt2 (leucine carboxyl methyltransferase 2)
- tyw1 (tRNA-yW synthesizing protein 1 homolog)
- tyw2 (tRNA wybutosine-synthesizing protein 2)
- tyw5 (tRNA-yW synthesizing protein 5)

Identifier: GO:0031591
Synonyms: yW biosynthesis; yW biosynthetic process
Parent terms: is a tRNA modification; is a glycosyl compound biosynthetic process
